Set: rps14
Species: Homo sapiens
Database: Harmonizome dataset GeneRIF Biological Term Annotations
Description: ribosomal protein S14. Ribosomes, the organelles that catalyze protein synthesis, consist of a small 40S subunit and a large 60S subunit. Together these subunits are composed of 4 RNA species and approximately 80 structurally distinct proteins. This gene encodes a ribosomal protein that is a component of the 40S subunit. The protein belongs to the S11P family of ribosomal proteins. It is located in the cytoplasm. Transcript variants utilizing alternative transcription initiation sites have been described in the literature. As is typical for genes encoding ribosomal proteins, there are multiple processed pseudogenes of this gene dispersed through the genome. In Chinese hamster ovary cells, mutations in this gene can lead to resistance to emetine, a protein synthesis inhibitor. Multiple alternatively spliced transcript variants encoding the same protein have been found for this gene. [provided by RefSeq, Jul 2008] (NCBI Entrez Gene Database, 6208)
Set type: biological term
Association: gene-biological term associations from literature-supported statements describing functions of genes
Measurement: association by literature curation

Genes (8):
MDM2, MIR145, MYC, NEDD8, RPS14, RPS19, TP53, TSPYL2
